Organism: Macaca mulatta
Source: Gene Ontology annotations
Aspect: biological process
Evidence codes: IBA biological aspect of ancestor; IEA electronic annotation

Genes annotated directly (3):
- MYL11 (myosin light chain 11): involved in, IEA; IBA
- MYOZ1 (myozenin 1): involved in, IBA; IEA
- MYOZ2 (myozenin 2): involved in, IEA; IBA

Genes annotated directly: involved in, IBA (8):
MSTN, DMD, FNDC1, MSC, FOXP2, MYOZ3, RTL1, ASNSD1

Genes annotated directly: involved in, IEA (11):
CCNT2, MYH14, SIX1, POPDC1, LOC695267, PLEC, VPS54, CFLAR, SIX4, VRK3, NPHS1

Further genes annotated to more specific terms (23):
CHRND, ACTN1, TCF21, DLL1, MYOD1, MYF5, LMOD3, COL6A1, PAX7, CHRNA1, LEMD2, FOXL2, ACTA1, MYORG, PPP3CB, MYF6, RYR1, MYLK2, KLHL40, MEGF10, CNTNAP1, MYOG, KLHL41

GO term: skeletal muscle tissue development
The developmental sequence of events leading to the formation of adult skeletal muscle tissue. The main events are: the fusion of myoblasts to form myotubes that increase in size by further fusion to them of myoblasts, the formation of myofibrils within their cytoplasm and the establishment of functional neuromuscular junctions with motor neurons. At this stage they can be regarded as mature muscle fibers.
Identifier: GO:0007519
Parent terms: is a striated muscle tissue development; part of skeletal muscle organ development
Child terms with annotated genes: extraocular skeletal muscle development (1); branchiomeric skeletal muscle development (2); skeletal muscle cell differentiation (11); skeletal muscle tissue growth (4); skeletal muscle fiber development (10)
